Gene set: mir92
Species: Homo sapiens
Database: Harmonizome dataset GeneRIF Biological Term Annotations
Set type: biological term
Association: gene-biological term associations from literature-supported statements describing functions of genes
Measurement: association by literature curation

Genes (16):
CREB1, FOXG1, GSX2, MEIS2, MIR17HG, MIR18A, MIR19A, MIR19B1, MIR20A, MIR9-1, MIR9-2, MIR9-3, MIR92A1, NR2E1, PTEN, REST
